# mitotic sister chromatid segregation

Organism: Caenorhabditis elegans
Source: Gene Ontology annotations
Aspect: biological process
Evidence codes: IBA biological aspect of ancestor; IEA electronic annotation; IGI genetic interaction; IMP mutant phenotype; ISS sequence or structural similarity; NAS non-traceable author statement

The cell cycle process in which replicated homologous chromosomes are organized and then physically separated and apportioned to two sets during the mitotic cell cycle. Each replicated chromosome, composed of two sister chromatids, aligns at the cell equator, paired with its homologous partner. One homolog of each morphologic type goes into each of the resulting chromosome sets.

Genes annotated directly (31):
- brc-1 (Breast cancer type 1 susceptibility protein homolog;RING-type E3 ubiquitin transferase BRCA1): involved in, IGI with lem-3 PMID:29463814
- capg-1 (Condensin complex subunit capg-1): involved in, NAS PMID:19119011; IMP PMID:19188444; IGI with lem-3 PMID:29463814
- capg-2 (CAP-G condensin subunit): involved in, NAS PMID:19119011; IMP PMID:19188444; IBA
- cpar-1 (Histone H3-like centromeric protein cpar-1): involved in, IMP PMID:16273096; IEA
- csr-1 (Piwi domain-containing protein): involved in, IMP PMID:17110334
- cyb-3 (G2/mitotic-specific cyclin-B3): involved in, IMP PMID:21124864
- cyk-4 (Rac GTPase-activating protein 1): involved in, IMP PMID:29463814
- czw-1 (Centromere/kinetochore protein zw10 homolog): involved in, IBA
- dpy-26 (Condensin complex subunit dpy-26): involved in, NAS PMID:19119011; IMP PMID:19188444
- dpy-28 (Condensin complex subunit 1): involved in, NAS PMID:19119011; IMP PMID:19188444
- hcp-1 (HoloCentric chromosome binding Protein): involved in, IMP PMID:10545493
- hcp-3 (Histone H3-like centromeric protein hcp-3): involved in, IMP PMID:10524621; IEA
- hcp-4 (HoloCentric chromosome binding Protein): involved in, IMP PMID:11402064
- hcp-6 (Condensin-2 complex subunit hcp-6): involved in, IMP PMID:12080088; NAS PMID:19119011; IGI with lem-3 PMID:29463814
- him-10 (Kinetochore protein Nuf2 homolog): involved in, IMP PMID:11402066
- him-18 (SAP domain-containing protein): involved in, IGI with lem-3 PMID:29463814
- kle-2 (Condensin-2 complex subunit kle-2): involved in, NAS PMID:19119011; IMP PMID:19188444
- lem-3 (Ankyrin repeat and LEM domain-containing protein 1 homolog): involved in, IGI with brc-1 PMID:29463814; IGI with capg-1 PMID:29463814; IGI with mcm-7 PMID:29463814; IGI with him-18 PMID:29463814; 2 more
- lpin-1 (LNS2/PITP domain-containing protein): involved in, IMP PMID:19494126
- mcm-7 (DNA replication licensing factor MCM7): involved in, IGI with zen-4 PMID:29463814; IGI with lem-3 PMID:29463814
- mel-28 (Protein mel-28): involved in, IMP PMID:16950114
- mix-1 (Mitotic chromosome and X-chromosome-associated protein mix-1): involved in, NAS PMID:19119011; IMP PMID:9458050
- rod-1 (Kinetochore-associated protein rod-1): involved in, IBA
- scc-2 (Nipped-B-like protein scc-2): involved in, IGI with scc-3 PMID:16802858; IMP PMID:16802858
- scc-3 (Cohesin subunit scc-3): involved in, IMP PMID:12808038
- sdc-3 (Zinc finger protein sdc-3): involved in, IMP PMID:9056777
- smc-4 (Structural maintenance of chromosomes protein 4): involved in, NAS PMID:19119011; IMP PMID:19188444
- spdl-1 (Spindly-like protein spdl-1): involved in, IMP PMID:18936247
- tbg-1 (Tubulin gamma chain): involved in, IMP PMID:11408582; IBA
- top-2 (DNA topoisomerase 2 top-2): involved in, IGI with lem-3 PMID:29463814; IEA
- wapl-1 (WAPL domain-containing protein;Wings apart-like protein homolog 1): involved in, ISS PMID:18202360

Complexes and other annotated entities (2):
- Condensin I complex: involved in, NAS PMID:19119011
- Condensin II complex: involved in, NAS PMID:19119011

Further genes annotated to more specific terms (42):
air-1, air-2, bir-1, bmk-1, ccep-290, cdc-14, cdl-1, cls-1, cls-2, cls-3, csc-1, dpy-27, F20D6.9, gpr-1, gpr-2, hcp-2, his-69, his-70, his-71, his-72, his-74, ify-1, klp-15, knl-1, knl-3,
lin-5, maph-9, ndc-80, npp-10, npp-13, npp-20, rmd-1, rsa-1, sep-1, ska-1, smo-1, spd-1, tac-1, tofu-6, tpxl-1, ZC155.2, zen-4

Identifier: GO:0000070
Synonyms: mitotic chromosome segregation
Parent terms: is a sister chromatid segregation; is a mitotic cell cycle process; part of mitotic nuclear division
Child terms with annotated genes: mitotic spindle elongation (13); mitotic chromosome condensation (11); mitotic chromosome movement towards spindle pole (5); mitotic metaphase chromosome alignment (18); mitotic sister chromatid separation (8); mitotic spindle assembly (18)
